Organism: Homo sapiens
Source: ChEA3 tissue library, lymphatic
Content: genes co-expressed with the factor in samples of this tissue

Co-expressed genes (300):
KRT15 CTSV KRT17 GAST CALML5 KRT9 CSN2 MT4 KRT1 KRTDAP KRT16 KRT38 S100A7 CTD-2105E13.6 IVL CARD18 KRT79 LGALS7 KRT6A NTF4 SLC27A6 MUC15 SPRR2G SERPINB13 SFN
KRT10 KRT2 SPRR1B DIPK1C DSC3 SBSN GKN1 PRL MPPED1 KRT14 SCGB2A2 CST4 SPINK6 IGFL1 RHPN1 DEFB4A KRT6C LACRT DSG3 WFDC5 SPINK5 LIPK KRT31 DSG1 KRT5
SPRR4 COL17A1 LORICRIN CCK SLC6A1 SPRR2D GPR87 SLC18A2 KRT77 KRT33B SCGB1D4 AADACL2 HTR5A TP63 S100A14 PDYN KRTAP19-3 SDR9C7 ENPP3 CSH1 DMRT2 KRT71 SERPINB12 CSN1S1 MLN
FYB2 TGM1 LCE2C AVP PGGHG LCE3E KRT75 LCE6A KRT17P1 SPRR1A ARMH1 HAND1 KRT6B SPRR2E PGLYRP4 LCE2B ARMC12 SPIDR ASCL3 PERP SCML1 SIX2 FOXI1 A2ML1 INTS1
RP11-83M16.4 CLDN1 ADAM23 KRT12 GIP TRIM43 LCE1F SSU72L4 SERPINB7 LCE1A OTOR COX6B2 FATE1 LMO3 NEUROG1 CLCA2 KRT32 AC138647.1 SCGB1D1 LGALS7B KLK12 CCR9 PCMTD2 TRAV11 LCE2D
C11orf16 HS3ST6 USP32P1 ASCL1 RP11-432M8.17 OR10AC1 GJB6 DDR1 TSC22D1 EPHB6 UGT1A8 EDDM3B ABCD3 ZNF496 CST2 CROCC DEFA5 USP20 PRSS58 SEMG1 FOXG1 GLUL SOWAHA RP1-34B20.19 KRTAP3-3
RP11-349G13.2 GFRA4 TBATA KRT33A LCE1C RP11-451H23.2 CTC-518B2.8 CDH3 CTD-2022H16.1 ZBED2 CYP3A7 COL27A1 KLRG2 CPA5 ZBED5 RCBTB1 IL38 CRCT1 PHC1 OLFM4 KLF5 DMKN OBSCN NEURL2 EXOC3L4
MMP26 ANXA8 RP11-758N13.3 AC073465.1 PAX1 SERPINB5 SOX4 VSIG8 C20orf141 LUC7L AMTN SSU72L5 FSHB FAM193B ALPK2 SMIM24 ACADL LTB4R TIA1 COL7A1 ABCA7 RP11-1223D19.6 PLXDC1 GABRA5 ZNF266
CERKL KRT17P2 SAYSD1 EYA1 CNOT12 CPSF1 MTND2P28 URAD GAS1 GOLGA6L9 SAP25 IL17REL CSTA PYDC1 CSH2 H1-0 TRAPPC13P1 KRT84 PLXNB1 SPSB3 NDFIP1 SH3TC1 STMN3 MYO15B ASCL4
GAS2L1P1 PPP2R3B AC008746.10 KRT24 IGHV3-57 PYY CGGBP1 BIRC2 PRAMEF5 STOX1 PKP1 STK11IP KRT25 PKP3 LRCH4 ADGRB2 NAT14 CNMD IFT80 LYPD3 CYP3A4 ARRDC2 RP5-860F19.8 PXYLP1 CASP14
CLTCL1 ARGLU1 SEPTIN1 ANO9 H1-10 TBC1D3H IRF6 RAB40C RP11-88I21.1 FABP6 PAXBP1 PLA2G6 TACSTD2 CAPSL PAXX NKAIN4 FGFR2 PLEK2 RGS10 KRT19 CACNG1 CGB7 CLK4 PAFAH2 MYOD1
MAGEH1 EPHX2 GCNT4 ENTHD1 TRIM29 CLDN17 NPFFR2 INTS11 DEFB103A AGER TNS4 PRKCG MT1X NSMF NPVF SMPD3 FOXE1 RP1-20N18.10 CTBP1 MAL IL36A JPH1 ZDHHC20P1 LCE3C KRT78

Transcription factor: AIRE (autoimmune regulator)
